Curated Gene Ontology annotations of one organism
Evidence codes: ISS sequence or structural similarity

GTPase activity (molecular function, GO:0003924)
- L (Large structural protein): enables, ISS

negative stranded viral RNA replication (biological process, GO:0039689)
- L: involved in, ISS

host cell cytoplasm (cellular component, GO:0030430)
- L: located in, ISS

Organism: Australian bat lyssavirus bat/AUS/1996
